# 14744790-Table1a

Organism: Homo sapiens
Source: Harmonizome dataset GeneSigDB Published Gene Signatures
Set type: PubMedID
Association: gene-PubMedID associations by PubMedID of publication reporting gene signature
Measurement: association by data aggregation

Genes (51):
GNG12, TSPAN5, IARS1, HLA-B, FSTL1, NSMAF, CTNND2, MSN, NAP1L1, TCEA1, PTPRM, ZBTB18, EIF3D, ARFGAP3, NECTIN3, TGFBI, ETV5, PTPRE, PLS3, ENC1, ITGA3, HLA-A, TGFBR3, B2M, HSD17B12,
CPNE1, PRNP, ASAP1, ARHGAP29, EIF2S2, PLAUR, ACSL5, MYO10, DCTD, ANTXR2, RPL7, SH3BP4, DAP, DUSP6, FN1, SDCBP, LAMC2, GAD1, IMPA1, CASP3, NNMT, EZR, TIMP2, BCAR3, PLAU,
HLA-C

Study: PMID:14744790
Link: http://genesigdb.org/genesigdb/signaturedetail.jsp?signatureId=14744790-Table1a
